Tietz syndrome
Homo sapiens, DISEASES (Jensen lab), knowledge channel; confidence from 1 to 5

A syndrome that is characterized by congenital profound bilateral sensorineural hearing loss and generalized albino-like hypopigmentation of skin, eyes and hair that has material basis in mutation in the MITF gene on chromosome 3p13.

Identifier: DOID:0090002
Synonyms: albinism and complete nerve deafness; albinism-deafness of Tietz; hypopigmentation-deafness of Tietz; TADS; Tietz albinism-deafness syndrome
Parent terms: is a oculocutaneous albinism; is a autosomal dominant disease; is a syndrome; is a Deafness

Genes annotated directly (1):
- MITF (melanocyte inducing transcription factor): confidence 5, MedlinePlus
